abnormal thyroid hormone level
Mus musculus, Mouse Genome Informatics, Mammalian Phenotype annotations of single-gene genotypes

aberrant concentration of any of the hormones secreted by the thyroid gland

Identifier: MP:0005468
Parent terms: is a abnormal hormone level
Child terms with annotated genes: increased circulating levels of thyroid hormone (19); decreased circulating levels of thyroid hormone (44); abnormal thyroxine level (62); abnormal triiodothyronine level (35)

Genes whose perturbation gives this phenotype (8):
- Ctsb (cathepsin B): Ctsb<tm1Jde>/Ctsb<tm1Jde> PMID:12782676
- Ctsl (cathepsin L): Ctsl<tm1Cptr>/Ctsl<tm1Cptr> PMID:12782676
- Dio1 (deiodinase, iodothyronine, type I): Dio1<tm1Vag>/Dio1<tm1Vag> PMID:16223863
- Dio3 (deiodinase, iodothyronine type III): Dio3<tm1Stg>/Dio3<tm1Stg> PMID:16410833
- Ncoa1 (nuclear receptor coactivator 1): Ncoa1<tm1Bwo>/Ncoa1<tm1Bwo> PMID:10202153
- Slc26a7 (solute carrier family 26, member 7): Slc26a7<tm1Sole>/Slc26a7<tm1Sole> PMID:30333321
- Thrb (thyroid hormone receptor beta): Thrb<tm1.1Syc>/Thrb<tm1.1Syc> PMID:15601836
- Tshr (thyroid stimulating hormone receptor): Tshr<tm1Rmar>/Tshr<tm1Rmar> PMID:12432094

Further genes annotated to more specific terms (62):
- Itprid2 (ITPR interacting domain containing 2)
- Frk (fyn-related kinase)
- Duoxa2 (dual oxidase maturation factor 2)
- Thra (thyroid hormone receptor alpha)
- Ncf2 (neutrophil cytosolic factor 2)
- Vgf (VGF nerve growth factor inducible)
- Trhr (thyrotropin releasing hormone receptor)
- Foxe1 (forkhead box E1)
- Lhx3 (LIM homeobox protein 3)
- Slc16a2 (solute carrier family 16 (monocarboxylic acid transporters), member 2)
- Pax8 (paired box 8)
- Slco1c1 (solute carrier organic anion transporter family, member 1c1)
- Duox2 (dual oxidase 2)
- Mchr1 (melanin-concentrating hormone receptor 1)
- Crym (crystallin, mu)
- Med1 (mediator complex subunit 1)
- Sirt1 (sirtuin 1)
- Prlr (prolactin receptor)
- Gpd2 (glycerol phosphate dehydrogenase 2, mitochondrial)
- Pnpla7 (patatin-like phospholipase domain containing 7)
- htd
- Agrp (agouti related neuropeptide)
- Nr1i3 (nuclear receptor subfamily 1, group I, member 3)
- Igsf1 (immunoglobulin superfamily, member 1)
- 4931414P19Rik (RIKEN cDNA 4931414P19 gene)
- Gt(ROSA)26Sor (gene trap ROSA 26, Philippe Soriano)
- Akt1 (Akt serine/threonine kinase 1)
- Tg (thyroglobulin)
- Vipr2 (vasoactive intestinal peptide receptor 2)
- Hpn (hepsin)
- B4galt1 (UDP-Gal:betaGlcNAc beta 1,4- galactosyltransferase, polypeptide 1)
- Slc30a10 (solute carrier family 30, member 10)
- Ucp1 (uncoupling protein 1 (mitochondrial, proton carrier))
- Ghr (growth hormone receptor)
- Oat (ornithine aminotransferase)
- Ttr (transthyretin)
- Ddx42 (DEAD box helicase 42)
- Gcnt4 (glucosaminyl (N-acetyl) transferase 4, core 2 (beta-1,6-N-acetylglucosaminyltransferase))
- Edn2 (endothelin 2)
- Skida1 (SKI/DACH domain containing 1)
- Smpd3 (sphingomyelin phosphodiesterase 3, neutral)
- Gdap2 (ganglioside-induced differentiation-associated-protein 2)
- Cpe (carboxypeptidase E)
- Trh (thyrotropin releasing hormone)
- Ccdc6 (coiled-coil domain containing 6)
- Camsap3 (calmodulin regulated spectrin-associated protein family, member 3)
- Slc5a5 (solute carrier family 5 (sodium iodide symporter), member 5)
- Runx2 (runt related transcription factor 2)
- Dio2 (deiodinase, iodothyronine, type II)
- Ncor1 (nuclear receptor co-repressor 1)
- Ggt1 (gamma-glutamyltransferase 1)
- Ahcyl1 (S-adenosylhomocysteine hydrolase-like 1)
- Zmynd11 (zinc finger, MYND domain containing 11)
- Arrdc3 (arrestin domain containing 3)
- Tpst2 (protein-tyrosine sulfotransferase 2)
- Pomc (pro-opiomelanocortin-alpha)
- Pdyn (prodynorphin)
- Cand2 (cullin associated and neddylation dissociated 2 (putative))
- Dhx33 (DEAH-box helicase 33)
- Cxcr2 (C-X-C motif chemokine receptor 2)
- Ap1g1 (adaptor protein complex AP-1, gamma 1 subunit)
- Mlec (malectin)
